Organism: Mus musculus
Source: Mouse Genome Informatics, Mammalian Phenotype annotations of single-gene genotypes

Genes whose perturbation gives this phenotype (3):
- Kcnj2 (potassium inwardly-rectifying channel, subfamily J, member 2): Kcnj2<tm1Swz>/Kcnj2<tm1Swz> PMID:10904001
- Prdm16 (PR domain containing 16): Prdm16<csp1>/Prdm16<csp1> PMID:20007998
- Gad1 (glutamate decarboxylase 1): Gad1<tm1Mrc>/Gad1<tm1Mrc> PMID:9326630

Phenotype: narrow maxilla
reduced width of the upper bony framework of the mouth where the superior teeth are held
Identifier: MP:0030248
Synonyms: decreased breadth of the maxilla; decreased breadth of the upper jaw bone; decreased maxillary breadth; decreased maxillary width; decreased transverse dimension of the maxilla; decreased width of the maxilla
Parent terms: is a small maxilla
